Organism: Homo sapiens
Source: MSigDB 2026.2.Hs, GO biological process

Members (13):
- NPR2 (natriuretic peptide receptor 2)
- ATF2 (activating transcription factor 2)
- NPPC (natriuretic peptide C)
- TRPV4 (transient receptor potential cation channel subfamily V member 4)
- CER1 (cerberus 1, DAN family BMP antagonist)
- SOX9 (SRY-box transcription factor 9)
- POR (cytochrome p450 oxidoreductase)
- GHR (growth hormone receptor)
- TSKU (tsukushi, small leucine rich proteoglycan)
- RARG (retinoic acid receptor gamma)
- STC1 (stanniocalcin 1)
- CTDSPL2 (CTD small phosphatase like 2)
- HOXA11 (homeobox A11)

Set: GOBP_CARTILAGE_DEVELOPMENT_INVOLVED_IN_ENDOCHONDRAL_BONE_MORPHOGENESIS
cartilage development involved in endochondral bone morphogenesis
Exact source: GO:0060351
